Organism: Canis lupus familiaris
Source: Gene Ontology annotations
Aspect: molecular function
Evidence codes: IBA biological aspect of ancestor; IEA electronic annotation

Genes annotated directly (1):
- PRSS50 (serine protease 50): enables, IBA; IEA

Genes annotated directly: enables, IEA (8):
- PSMB10 (proteasome 20S subunit beta 10)
- PSMB11 (proteasome subunit beta 11)
- PSMB5 (proteasome 20S subunit beta 5)
- PSMB6 (proteasome 20S subunit beta 6)
- PSMB7 (proteasome 20S subunit beta 7)
- PSMB8 (proteasome 20S subunit beta 8)
- PSMB9 (proteasome 20S subunit beta 9)
- TASP1 (taspase 1)

GO term: threonine-type endopeptidase activity
Catalysis of the hydrolysis of internal peptide bonds in a polypeptide chain by a mechanism in which the hydroxyl group of a threonine residue at the active center acts as a nucleophile.
Identifier: GO:0004298
Synonyms: threonine endopeptidase activity
Parent terms: is a endopeptidase activity; is a threonine-type peptidase activity
